GO term: regulation of regulatory T cell differentiation
Species: Rattus norvegicus
Database: Gene Ontology annotations
Description: Any process that modulates the frequency, rate or extent of differentiation of regulatory T cells.
Identifier: GO:0045589
Synonyms: regulation of regulatory T lymphocyte differentiation; regulation of regulatory T-cell differentiation; regulation of regulatory T-lymphocyte differentiation; regulation of suppressor T cell differentiation; regulation of suppressor T lymphocyte differentiation; regulation of suppressor T-cell differentiation
Parent terms: is a regulation of T cell differentiation
Regulates: regulates regulatory T cell differentiation
Child terms with annotated genes: regulation of CD4-positive, CD25-positive, alpha-beta regulatory T cell differentiation (7); negative regulation of regulatory T cell differentiation (9); positive regulation of regulatory T cell differentiation (26)
Aspect: biological process
Evidence codes: IBA biological aspect of ancestor; IMP mutant phenotype; ISO sequence orthology

Genes annotated directly (3):
- Kat2a (lysine acetyltransferase 2A): involved in, ISO
- Sh2b3 (SH2B adaptor protein 3): involved in, IMP PMID:25776069
- Fanca (FA complementation group A): acts upstream of or within, ISO | involved in, IBA

Genes annotated directly: acts upstream of or within, ISO (6):
- Cd28 (Cd28 molecule)
- Dicer1 (dicer 1 ribonuclease III)
- Drosha (drosha ribonuclease III)
- Fancd2 (FA complementation group D2)
- Lck (LCK proto-oncogene, Src family tyrosine kinase)
- Tgfb1 (transforming growth factor, beta 1)

Further genes annotated to more specific terms (35):
- Sox12 (SRY-box transcription factor 12)
- Il2 (interleukin 2)
- RT1-M3-1 (RT1 class Ib, locus M3, gene 1)
- Mir214 (microRNA 214)
- Cd46 (CD46 molecule)
- Vsir (V-set immunoregulatory receptor)
- Gimap5 (GTPase, IMAP family member 5)
- Lilrb4 (leukocyte immunoglobulin like receptor B4)
- Hspb1 (heat shock protein family B (small) member 1)
- Lag3 (lymphocyte activating 3)
- RT1-Db1 (RT1 class II, locus Db1)
- Irf1 (interferon regulatory factor 1)
- 4930438A08Rikl (RIKEN cDNA 4930438A08 gene like)
- Bcl6 (BCL6, transcription repressor)
- Mir21 (microRNA 21)
- Btn2a2 (butyrophilin, subfamily 2, member A2)
- Il2rg (interleukin 2 receptor subunit gamma)
- Foxp3 (forkhead box P3)
- Il4i1 (interleukin 4 induced 1)
- Socs1 (suppressor of cytokine signaling 1)
- Mdk (midkine)
- Tnfsf4 (TNF superfamily member 4)
- Carmil2 (capping protein regulator and myosin 1 linker 2)
- Ambra1 (autophagy and beclin 1 regulator 1)
- Ctla4 (cytotoxic T-lymphocyte-associated protein 4)
- Cd44 (CD44 molecule)
- Lao1 (L-amino acid oxidase 1)
- Foxo3 (forkhead box O3)
- Mir30b (microRNA 30b)
- Dusp10 (dual specificity phosphatase 10)
- RT1-Da (RT1 class II, locus Da)
- Kat5 (lysine acetyltransferase 5)
- Lgals5 (galectin 5)
- Klhl25 (kelch-like family member 25)
- Kcnk18 (potassium two pore domain channel subfamily K member 18)
